TUBGCP4 (Homo sapiens): relations recorded in MSigDB transcription factor motif sets

TUBGCP4 has its expression controlled by ELK1; NRF1; REL; RELA; ZNF384.